# cell communication involved in cardiac conduction

Organism: Homo sapiens
Source: Harmonizome dataset GO Biological Process Annotations 2015
Set type: biological process

Any process that mediates interactions between a cell and its surroundings that contributes to the process of cardiac conduction. Encompasses interactions such as signaling or attachment between one cell and another cell, between a cell and an extracellular matrix, or between a cell and any other aspect of its environment. (Gene Ontology, GO_0086065)

Genes (18):
ANK2, ATP1A1, ATP1A2, ATP1A3, ATP1B1, ATP1B2, CACNA1C, CASQ2, CXADR, FKBP1B, GJA1, GJA5, PKP2, PRKACA, RNF207, RYR2, SCN5A, SLC8A1

Link: http://amigo.geneontology.org/amigo/term/GO:0086065
